# Acaa2

Organism: Mus musculus
Source: miEAA, miRTarBase mature

microRNAs (2):
mmu-miR-124-3p, mmu-miR-136-5p
